Organism: Homo sapiens
Source: Harmonizome dataset GeneRIF Biological Term Annotations
Set type: biological term
Association: gene-biological term associations from literature-supported statements describing functions of genes
Measurement: association by literature curation

Genes (742):
A4GALT, ABCA1, ABCA4, ABCB1, ABCB11, ABCC6, ABCG2, ABCG8, ABL1, ACAD9, ACAN, ACAT1, ACE, ACHE, ACP1, ACSL4, ADA, ADAM17, ADAM8, ADAR, ADD1, ADH1B, ADIPOQ, ADIPOR1, ADM,
ADORA1, ADRA2A, ADRB2, ADRB3, AGER, AGO2, AGT, AHSG, AKAP10, AKT1, AKT2, ALB, ALPL, ALPP, ALYREF, AMACR, AMELX, AMELY, ANGPTL3, ANKK1, ANKRD1, ANLN, ANXA1, APC, APEX1,
APOA1, APOA2, APOA4, APOB, APOC1, APOE, APOM, APP, AQP1, AQP2, AQP4, AR, ARC, ARHGDIB, ARMS2, ASIC1, ATM, ATP1A1, ATP2A1, ATP2B1, ATP7B, ATXN2, AVP, AVPR2, B2M,
BACE1, BCKDHA, BCKDHB, BDNF, BGLAP, BGN, BHLHE41, BIRC5, BMAL1, BMP7, BMPR2, BRAF, BRCA1, BRCA2, BTK, C3, C4A, C4B, C5AR1, C9orf72, CACNA1C, CACNB2, CALCA, CAPN3, CASP9,
CASR, CAT, CAV1, CBL, CBLB, CBX3, CCL11, CCL17, CCL2, CCL22, CCL27, CCL5, CCN2, CCND1, CCND2, CCR2, CCR4, CCR5, CD14, CD19, CD1D, CD34, CD4, CD44, CD5,
CD53, CD59, CDH1, CDH13, CDK1, CDK2, CDK4, CDK5, CDKN1A, CDKN2A, CEACAM5, CETP, CFTR, CGA, CGB3, CHD5, CHEK2, CHI3L1, CHIA, CHRNA3, CHRNA5, CHRNA7, CIB1, CILP2, CKM,
CLCNKA, CLEC4M, CLOCK, CLU, CMA1, CNR1, COL10A1, COL12A1, COL18A1, COL1A1, COL3A1, COL6A1, COL7A1, COMMD1, COMT, COPZ2, CPT1B, CREBBP, CRLF1, CRLF2, CRP, CRTC3, CRY2, CRYAA, CRYL1,
CSF2, CSNK2A1, CST3, CTLA4, CTNNB1, CTNNBIP1, CTSB, CX3CL1, CXCL10, CXCL13, CXCL8, CXCR4, CYP11B2, CYP17A1, CYP19A1, CYP27A1, CYP2C19, CYP2D6, CYP2E1, CYP3A4, CYP3A5, CYP3A7, CYP46A1, CYP7A1, CYP8B1,
DBT, DCC, DEFA1, DEFA3, DFFA, DHFR, DKK1, DLG3, DNAI1, DNAJC1, DNMBP, DOCK1, DPP10, DPYSL2, DRD2, DRD4, DYNLRB2, DYRK1A, EDN1, EDNRA, EEF2, EEF2K, EGF, EGFR, EGR1,
EIF3A, EIF4EBP1, ELANE, ELOVL5, EMD, ENAM, ENO2, ENO3, EPO, ERBB2, ERBB4, ERCC2, ESR1, ESR2, EXT1, EXT2, EYS, F10, F11, F2, F2RL1, F3, F5, F7, F8,
FAAH, FABP2, FADD, FADS1, FADS2, FANCA, FANCD2, FASLG, FBN1, FCER1A, FCER1G, FCER2, FCGR2A, FCGR3B, FGFR2, FGG, FHIT, FKBP5, FKTN, FLCN, FLT1, FMR1, FN3K, FOXP3, FRZB,
FSHR, FTH1, FTL, FTO, FXN, FYN, GABRA1, GABRE, GAL, GC, GCG, GDF9, GGT1, GH1, GHRL, GJB2, GLA, GLI1, GNAS, GNRHR, GOLPH3, GPHN, GPX4, GREM2, GSK3B,
GSR, GSTA1, GSTM1, GSTT1, HAMP, HAVCR1, HBA1, HBA2, HDAC3, HDAC8, HEXA, HEXB, HFE, HGF, HJV, HLA-A, HLA-B, HLA-C, HLA-DQB1, HLA-DRB1, HLA-DRB5, HLA-G, HMGB1, HMGCR, HMOX1,
HNF4A, HOXA13, HOXA9, HP, HRAS, HSD11B2, HSP90AA1, HSPA4, HSPB1, HSPD1, HTR1A, HTR2A, HTRA1, HTT, ICAM1, ICAM3, IDE, IDS, IDUA, IFNAR1, IFNG, IFNL3, IGES, IGF1, IGF1R,
IGF2, IGFALS, IGFBP1, IGFBP2, IGFBP3, IGFBP4, IGHE, IKBKE, IKZF1, IL10, IL12B, IL13, IL13RA1, IL15RA, IL17A, IL18, IL1B, IL1RAPL2, IL1RN, IL2, IL2RA, IL4, IL4R, IL6, IL6R,
IL7R, INHA, INHBA, INHBB, INS, INSIG2, INSR, ITGA3, ITGA5, ITGB1, ITGB2, ITIH4, ITLN1, ITM2B, JAK2, JUN, KCND2, KCNH2, KCNIP2, KCNJ11, KCNN3, KDR, KLF6, KLK3, KLK4,
KLRC2, KRAS, KRT18, KRT5, LACRT, LAG3, LCN2, LCT, LDLR, LEP, LEPR, LGALS1, LGALS3, LGMN, LILRB1, LINGO1, LIPC, LIPE, LMNA, LPA, LPCAT1, LPL, LRP2, LRP5, LRRK2,
MAGT1, MAOA, MAP2K1, MAPK1, MAPK3, MAPT, MBL2, MC1R, MC3R, MC4R, MCM2, MCM3, MCM4, MCOLN1, MDM2, MGP, MICA, MIF, MIR29A, MIR375, MKI67, MLH1, MMP14, MMP2, MMP20,
MMP3, MMP8, MMUT, MOCS1, MOCS2, MOG, MPO, MS4A2, MSH2, MT-CO3, MT-ND2, MT-ND5, MT-TL2, MTHFD1, MTHFR, MTM1, MTNR1B, MTOR, MTRR, MTTP, MUC1, MYBPC3, MYH10, MYH9, MYLIP,
MYOC, NAMPT, NAT2, NDUFB11, NES, NEWENTRY, NFKB1, NFKB2, NFKBIA, NLRP3, NOD1, NOG, NONO, NOS1, NOS3, NPC1, NPC1L1, NPHS1, NPHS2, NPPB, NPSR1, NPY, NR1I2, NR2E3, NR3C1,
NRAS, NRG1, NSD1, NTF4, NTN1, OGG1, OPN1LW, OPN1MW2, OPN1SW, OPRM1, P2RX7, P2RY12, PAH, PAPPA, PARK7, PARP1, PCA3, PCSK2, PCSK9, PDCD1, PDPN, PEMT, PEPD, PER2, PER3,
PEX6, PF4, PIDD1, PIK3CA, PKLR, PKNOX1, PKP2, PLA2G2A, PLA2G5, PLA2G7, PLAC4, PLAT, PLIN1, PMCH, PML, PNPLA2, POMC, PON1, PON2, PON3, PPARA, PPARG, PPP2CA, PRDX1, PRG4,
PRKACA, PRKCA, PRKCB, PRKCD, PRKCSH, PRLR, PROC, PROS1, PRSS1, PRSS2, PRTN3, PSMA6, PTEN, PTGDS, PTGER2, PTGER3, PTGIR, PTGS1, PTGS2, PTPN1, PTPN11, PTS, PVALB, PYY, RAB5A,
RAD51, RAF1, RAI1, RARA, RARB, RASSF1, RB1, RBP4, RELA, REST, RET, RETN, RFC1, RHO, RHOA, RNASE3, RNASEL, ROCK1, RPE65, RPN2, RPS6KA6, RPS6KB1, RUNX2, RYR2, S100A8,
S100A9, S100B, SAA1, SACS, SCARB1, SEC63, SELENOP, SEPTIN9, SERPINA1, SERPINA3, SERPINA5, SERPINA6, SERPINB3, SERPINB4, SERPINE1, SFRP4, SFRP5, SGK1, SHBG, SHH, SLC12A3, SLC1A2, SLC25A4, SLC29A1, SLC29A2,
SLC2A4, SLC2A9, SLC30A4, SLC37A4, SLC3A1, SLC40A1, SLC5A2, SLC6A3, SLC6A4, SLC6A8, SLC7A5, SLC7A9, SLCO1B1, SMAD3, SMAD4, SMARCB1, SMC1A, SMG5, SMN1, SMN2, SNCA, SNRNP200, SOAT1, SOD1, SOD2,
SPINK1, SPINK5, SPP1, SPRY2, SRC, SREBF1, SREBF2, SRSF7, SSB, SSTR2, ST2, STAT1, STAT3, STAT5B, STEAP1, STK11, STOX1, SULT1A1, SUMO4, SUZ12, SVIL, TARDBP, TCF7L2, TCN2, TERT,
TF, TFPI, TG, TGFA, TGFB1, TGFB2, TGFBR2, TGFBR3, TICAM1, TKTL1, TLR4, TLR9, TM6SF2, TMEM18, TMPRSS6, TNC, TNF, TNFRSF10A, TNFRSF10B, TNFRSF11B, TNFRSF1B, TNFSF11, TNFSF12, TNFSF15, TNNI3,
TNNT2, TOP2A, TP53, TPO, TPSAB1, TRB, TREM1, TRIB1, TRPM4, TRPM8, TSC1, TSC2, TTN, TTPA, TTR, TUSC3, TYK2, TYMP, TYMS, UBE3A, UCHL1, UCP2, UCP3, UGT1A1, UGT1A6,
USF1, USP24, USP40, UTS2, VDAC1, VDR, VEGFA, VPS35, VWF, WAS, WEE1, WNK4, XPC, XRCC1, ZBTB16, ZNF630, ZNF711

Set: total
